Gene set: arginine
Species: Homo sapiens
Database: Harmonizome dataset Phosphosite Textmining Biological Term Annotations
Set type: biological term
Association: protein-biological term associations by occurrence of biological term in abstracts of publications describing phosphosite on protein
Measurement: association by text-mining

Genes (118):
ABL2 AKT1 APC APOBEC3G APP AQP2 ARHGAP22 ARHGDIA ARRB1 ASS1 BAG6 BCAR1 CAD CAMK4 CARM1 CCND1 CCNL2 CDH5 CEBPB CFL1 CILK1 CLASP2 CLIP1 COL1A1 CREB1
CRK CSF3R CUL5 DCLK1 DLG1 EGFR EIF4E EIF4G1 ERBB2 ESR1 ESRRA ESRRG FEN1 FMR1 FOXO1 FXYD1 G6PC1 GLI2 GLUL GRK6 GSK3A GYS1 H3-3A H3C1 HMGA1
HSPB1 HSPB6 IGF1R IKBKB ILK INSR IRF2BP2 IRS1 IRS4 KCNH2 KCNJ1 LBR LIPE LPIN1 LRP1 MAPK1 MAPK3 MAPT MBP MITF MYB MYLK2 NCOA3 NFE2L2 NFKBIA
NFKBIB NKX3-1 NOS3 NRIP1 OPRK1 PAK2 PCNA PFKFB1 PFKFB3 PGAM1 PLIN1 PRKACA PRKG1 PRMT3 PRMT5 PTK2 PTK2B PXN RAF1 RB1 RBL1 RBM8A RPS6KB1 SIK1 SLC12A1
SLC12A2 SLC12A3 SLC12A4 SLC12A5 SRC SRSF5 STAT5A STAT6 TCF3 TERT TJP2 TNNI3 TP53 TPH1 TRHR VTN WDR77 WWOX
